Organism: Homo sapiens
Source: miEAA, MNDR precursor

microRNAs (446):
hsa-let-7a-1 hsa-let-7a-2 hsa-let-7a-3 hsa-let-7f-1 hsa-let-7f-2 hsa-mir-1-1 hsa-mir-1-2 hsa-mir-100 hsa-mir-101-1 hsa-mir-101-2 hsa-mir-103a-1 hsa-mir-103a-2 hsa-mir-103b-1 hsa-mir-103b-2 hsa-mir-105-1 hsa-mir-105-2 hsa-mir-106a hsa-mir-106b hsa-mir-10a hsa-mir-1179 hsa-mir-1181 hsa-mir-1183 hsa-mir-1202 hsa-mir-1207 hsa-mir-1224
hsa-mir-1227 hsa-mir-1228 hsa-mir-1229 hsa-mir-1233-1 hsa-mir-1233-2 hsa-mir-1234 hsa-mir-124-1 hsa-mir-124-2 hsa-mir-124-3 hsa-mir-1245a hsa-mir-1245b hsa-mir-1249 hsa-mir-1256 hsa-mir-1258 hsa-mir-125a hsa-mir-125b-1 hsa-mir-125b-2 hsa-mir-1266 hsa-mir-127 hsa-mir-1271 hsa-mir-128-1 hsa-mir-128-2 hsa-mir-1285-1 hsa-mir-1285-2 hsa-mir-1286
hsa-mir-129-1 hsa-mir-129-2 hsa-mir-1293 hsa-mir-1296 hsa-mir-1299 hsa-mir-1302-1 hsa-mir-1302-2 hsa-mir-1302-3 hsa-mir-1302-4 hsa-mir-1302-5 hsa-mir-1302-6 hsa-mir-1302-7 hsa-mir-1302-8 hsa-mir-1303 hsa-mir-1305 hsa-mir-130a hsa-mir-130b hsa-mir-1322 hsa-mir-1323 hsa-mir-133a-1 hsa-mir-133a-2 hsa-mir-134 hsa-mir-135a-1 hsa-mir-135a-2 hsa-mir-135b
hsa-mir-136 hsa-mir-137 hsa-mir-138-1 hsa-mir-138-2 hsa-mir-139 hsa-mir-140 hsa-mir-142 hsa-mir-143 hsa-mir-144 hsa-mir-146a hsa-mir-146b hsa-mir-147a hsa-mir-147b hsa-mir-148a hsa-mir-149 hsa-mir-150 hsa-mir-151a hsa-mir-152 hsa-mir-153-1 hsa-mir-153-2 hsa-mir-154 hsa-mir-15a hsa-mir-15b hsa-mir-16-1 hsa-mir-16-2
hsa-mir-17 hsa-mir-181a-1 hsa-mir-181a-2 hsa-mir-181b-1 hsa-mir-181b-2 hsa-mir-181c hsa-mir-181d hsa-mir-1827 hsa-mir-183 hsa-mir-185 hsa-mir-186 hsa-mir-187 hsa-mir-188 hsa-mir-18a hsa-mir-18b hsa-mir-1909 hsa-mir-190a hsa-mir-190b hsa-mir-191 hsa-mir-1915 hsa-mir-192 hsa-mir-193a hsa-mir-194-1 hsa-mir-194-2 hsa-mir-195
hsa-mir-196a-1 hsa-mir-196b hsa-mir-197 hsa-mir-199a-1 hsa-mir-199a-2 hsa-mir-199b hsa-mir-19a hsa-mir-19b-1 hsa-mir-19b-2 hsa-mir-202 hsa-mir-204 hsa-mir-205 hsa-mir-206 hsa-mir-208a hsa-mir-208b hsa-mir-20a hsa-mir-20b hsa-mir-211 hsa-mir-212 hsa-mir-214 hsa-mir-215 hsa-mir-216a hsa-mir-216b hsa-mir-218-1 hsa-mir-218-2
hsa-mir-222 hsa-mir-224 hsa-mir-2355 hsa-mir-23a hsa-mir-23b hsa-mir-25 hsa-mir-26a-1 hsa-mir-26a-2 hsa-mir-26b hsa-mir-27b hsa-mir-28 hsa-mir-296 hsa-mir-297 hsa-mir-298 hsa-mir-299 hsa-mir-29b-1 hsa-mir-29b-2 hsa-mir-29c hsa-mir-300 hsa-mir-301a hsa-mir-301b hsa-mir-302a hsa-mir-302b hsa-mir-302c hsa-mir-302d
hsa-mir-302e hsa-mir-302f hsa-mir-30b hsa-mir-30c-1 hsa-mir-30c-2 hsa-mir-30d hsa-mir-3130-1 hsa-mir-3130-2 hsa-mir-3148 hsa-mir-3151 hsa-mir-3163 hsa-mir-3179-1 hsa-mir-3179-2 hsa-mir-3179-3 hsa-mir-3186 hsa-mir-320a hsa-mir-320b-1 hsa-mir-320b-2 hsa-mir-320c-1 hsa-mir-320c-2 hsa-mir-320d-1 hsa-mir-320d-2 hsa-mir-320e hsa-mir-323a hsa-mir-323b
hsa-mir-324 hsa-mir-325 hsa-mir-326 hsa-mir-328 hsa-mir-329-1 hsa-mir-329-2 hsa-mir-330 hsa-mir-331 hsa-mir-335 hsa-mir-337 hsa-mir-338 hsa-mir-339 hsa-mir-33a hsa-mir-33b hsa-mir-340 hsa-mir-342 hsa-mir-345 hsa-mir-34a hsa-mir-34b hsa-mir-361 hsa-mir-362 hsa-mir-363 hsa-mir-365a hsa-mir-365b hsa-mir-367
hsa-mir-369 hsa-mir-371a hsa-mir-374a hsa-mir-376a-1 hsa-mir-376a-2 hsa-mir-376b hsa-mir-376c hsa-mir-377 hsa-mir-378a hsa-mir-378b hsa-mir-378c hsa-mir-378d-1 hsa-mir-378d-2 hsa-mir-378e hsa-mir-378f hsa-mir-378g hsa-mir-378h hsa-mir-378i hsa-mir-379 hsa-mir-381 hsa-mir-382 hsa-mir-383 hsa-mir-384 hsa-mir-3940 hsa-mir-409
hsa-mir-410 hsa-mir-411 hsa-mir-421 hsa-mir-423 hsa-mir-424 hsa-mir-425 hsa-mir-4306 hsa-mir-431 hsa-mir-432 hsa-mir-448 hsa-mir-449b hsa-mir-449c hsa-mir-450a-1 hsa-mir-450a-2 hsa-mir-450b hsa-mir-451b hsa-mir-452 hsa-mir-454 hsa-mir-455 hsa-mir-483 hsa-mir-485 hsa-mir-487a hsa-mir-487b hsa-mir-488 hsa-mir-489
hsa-mir-490 hsa-mir-491 hsa-mir-492 hsa-mir-493 hsa-mir-494 hsa-mir-495 hsa-mir-497 hsa-mir-498 hsa-mir-499a hsa-mir-499b hsa-mir-500a hsa-mir-500b hsa-mir-501 hsa-mir-502 hsa-mir-503 hsa-mir-504 hsa-mir-505 hsa-mir-507 hsa-mir-508 hsa-mir-509-1 hsa-mir-509-2 hsa-mir-509-3 hsa-mir-510 hsa-mir-512-1 hsa-mir-512-2
hsa-mir-513a-1 hsa-mir-513a-2 hsa-mir-513b hsa-mir-513c hsa-mir-514a-1 hsa-mir-514a-2 hsa-mir-514a-3 hsa-mir-515-1 hsa-mir-515-2 hsa-mir-516a-1 hsa-mir-516a-2 hsa-mir-516b-1 hsa-mir-516b-2 hsa-mir-517a hsa-mir-517c hsa-mir-518a-1 hsa-mir-518a-2 hsa-mir-518b hsa-mir-518c hsa-mir-518e hsa-mir-518f hsa-mir-519a-1 hsa-mir-519a-2 hsa-mir-519b hsa-mir-519c
hsa-mir-519d hsa-mir-519e hsa-mir-520a hsa-mir-520b hsa-mir-520c hsa-mir-520d hsa-mir-520e hsa-mir-520f hsa-mir-520g hsa-mir-520h hsa-mir-521-1 hsa-mir-521-2 hsa-mir-522 hsa-mir-523 hsa-mir-524 hsa-mir-526a-1 hsa-mir-526a-2 hsa-mir-526b hsa-mir-527 hsa-mir-532 hsa-mir-539 hsa-mir-542 hsa-mir-544a hsa-mir-544b hsa-mir-548a-1
hsa-mir-548a-2 hsa-mir-548a-3 hsa-mir-548b hsa-mir-548c hsa-mir-548d-1 hsa-mir-548d-2 hsa-mir-550a-1 hsa-mir-550a-2 hsa-mir-550a-3 hsa-mir-550b-1 hsa-mir-550b-2 hsa-mir-551a hsa-mir-552 hsa-mir-561 hsa-mir-567 hsa-mir-569 hsa-mir-570 hsa-mir-571 hsa-mir-572 hsa-mir-574 hsa-mir-577 hsa-mir-583 hsa-mir-584 hsa-mir-590 hsa-mir-591
hsa-mir-592 hsa-mir-593 hsa-mir-595 hsa-mir-596 hsa-mir-598 hsa-mir-599 hsa-mir-601 hsa-mir-603 hsa-mir-605 hsa-mir-610 hsa-mir-615 hsa-mir-616 hsa-mir-617 hsa-mir-621 hsa-mir-622 hsa-mir-624 hsa-mir-625 hsa-mir-628 hsa-mir-630 hsa-mir-632 hsa-mir-633 hsa-mir-636 hsa-mir-640 hsa-mir-642a hsa-mir-642b
hsa-mir-646 hsa-mir-647 hsa-mir-648 hsa-mir-652 hsa-mir-655 hsa-mir-657 hsa-mir-658 hsa-mir-659 hsa-mir-660 hsa-mir-661 hsa-mir-668 hsa-mir-671 hsa-mir-675 hsa-mir-7-1 hsa-mir-7-2 hsa-mir-7-3 hsa-mir-708 hsa-mir-744 hsa-mir-758 hsa-mir-760 hsa-mir-765 hsa-mir-766 hsa-mir-767 hsa-mir-873 hsa-mir-874
hsa-mir-885 hsa-mir-9-1 hsa-mir-9-2 hsa-mir-9-3 hsa-mir-922 hsa-mir-92a-1 hsa-mir-92a-2 hsa-mir-92b hsa-mir-93 hsa-mir-933 hsa-mir-938 hsa-mir-941-1 hsa-mir-941-3 hsa-mir-941-4 hsa-mir-942 hsa-mir-944 hsa-mir-95 hsa-mir-96 hsa-mir-98 hsa-mir-99a hsa-mir-99b

microRNA set: Liver neoplasm
